Transcription factor: Stat5a (signal transducer and activator of transcription 5A)
Organism: Mus musculus
Source: TFLink, small- and large-scale evidence (part 5 of 5)

Targets, continued:
Snx31, Snx32, Snx33, Snx4, Snx5, Snx6, Snx7, Snx8, Snx9, Soat1, Soat2, Socs1, Socs2, Socs3, Socs4, Socs5, Socs6, Socs7, Sod1, Sod2, Sod3, Son, Sorbs1, Sorbs2, Sorbs3,
Sorcs1, Sorcs2, Sord, Sorl1, Sort1, Sos1, Sos2, Sostdc1, Sowaha, Sowahb, Sowahc, Sox1, Sox10, Sox12, Sox13, Sox14, Sox17, Sox18, Sox4, Sox5, Sox6, Sox7, Sox8, Sox9, Sp1,
Sp100, Sp110, Sp140l2, Sp2, Sp3, Sp4, Sp6, Spa17, Spaca6, Spaca7b, Spaca9, Spag17, Spag4, Spag5, Spag6, Spag7, Spag9, Sparc, Spart, Spast, Spata1, Spata13, Spata16, Spata17, Spata2,
Spata20, Spata24, Spata2l, Spata3, Spata31, Spata31d1e, Spata31e2, Spata32, Spata33, Spata46, Spata6, Spata6l, Spata7, Spats1, Spats2, Spc24, Spc25, Spcs1, Spcs2, Spcs3, Spdef, Spdl1, Spdya, Spdye4b, Specc1,
Specc1l, Speer1d, Speer1f, Speer1j, Speer4d, Speer4e2, Spef1, Spef1l, Spef2, Speg, Spem2, Spg11, Spg21, Spg7, Sphk1, Sphk2, Spi1, Spice1, Spidr, Spin1, Spin2c, Spin4, Spindoc, Spink10, Spink13,
Spink14, Spink2, Spink4, Spink5, Spink8, Spint1, Spint2, Spire2, Spmap2l, Spmip2, Spmip6, Spmip7, Spmip8, Spn, Spns1, Spns2, Spns3, Spo11, Spock1, Spon1, Spon2, Spop, Spopl, Spout1, Spp1,
Spp2, Sppl2a, Sppl2b, Sppl3, Spr, Spred1, Spred2, Spred3, Spring1, Sprr1a, Sprr2b, Sprr5, Sprtn, Spry1, Spry2, Spry4, Spryd3, Spryd4, Spryd7, Spsb1, Spsb2, Spsb3, Spsb4, Spta1, Sptan1,
Sptb, Sptbn1, Sptbn2, Sptbn4, Sptlc1, Sptlc2, Sptssa, Sptssb, Spty2d1, Spx, Spz1, Sqle, Sqor, Sqstm1, Sra1, Srbd1, Src, Srcap, Srcin1, Srd5a1, Srd5a3, Srebf1, Srebf2, Srek1ip1, Srf,
Srfbp1, Srgap1, Srgap2, Srgap3, Srgn, Sri, Srl, Srm, Srms, Srp14, Srp19, Srp68, Srp72, Srp9, Srpk1, Srpk2, Srpra, Srprb, Srr, Srrd, Srrm1, Srrm2, Srrm3, Srrt, Srsf1,
Srsf10, Srsf11, Srsf2, Srsf3, Srsf4, Srsf5, Srsf6, Srsf7, Srsf9, Srxn1, Ss18, Ss18l1, Ss18l2, Ssb, Ssbp1, Ssbp2, Ssbp3, Ssbp4, Ssc4d, Ssc5d, Ssh1, Ssh2, Ssh3, Ssmem1, Ssna1,
Sspn, Sspo, Ssr1, Ssr2, Ssr3, Ssr4, Ssrp1, Sstr2, Sstr4, Ssu2, Ssu72, Ssx2ip, Ssxb5, St13, St14, St18, St3gal1, St3gal2, St3gal3, St3gal4, St3gal5, St3gal6, St6gal1, St6galnac2, St6galnac3,
St6galnac4, St6galnac6, St7, St7l, St8sia1, St8sia4, St8sia6, Stab1, Stab2, Stac2, Stac3, Stag1, Stag2, Stag3, Stam, Stam2, Stambp, Stambpl1, Stap1, Stap2, Stard10, Stard13, Stard3, Stard3nl, Stard4,
Stard5, Stard6, Stard7, Stard8, Stard9, Stat3, Stat5a, Stat5b, Stat6, Stau1, Stau2, Stbd1, Stc1, Stc2, Steap1, Steap2, Steap3, Steap4, Stfa3, Stil, Stim1, Stim2, Stimate, Sting1, Stip1,
Stk10, Stk11, Stk11ip, Stk16, Stk17b, Stk24, Stk25, Stk26, Stk3, Stk31, Stk32c, Stk35, Stk36, Stk38, Stk38l, Stk39, Stk4, Stk40, Stkld1, Stmn1, Stmn2, Stmn4, Stn1, Stom, Stoml1,
Stoml2, Ston1, Ston2, Stox1, Stox2, Stpg1, Stpg2, Stra6, Stra6l, Strada, Stradb, Strap, Strbp, Strip1, Strip2, Strn3, Strn4, Stt3a, Stt3b, Stub1, Stum, Stx11, Stx12, Stx16, Stx17,
Stx18, Stx19, Stx1a, Stx2, Stx3, Stx4a, Stx5a, Stx6, Stx7, Stx8, Stxbp1, Stxbp2, Stxbp3, Stxbp4, Stxbp5, Stxbp5l, Stxbp6, Styk1, Styx, Styxl1, Styxl2, Sub1, Sucla2, Suclg1, Suclg2,
Suco, Suds3, Sufu, Sugct, Sugp1, Sugp2, Sugt1, Sulf1, Sulf2, Sult1a1, Sult1b1, Sult1d1, Sult2a6, Sult2a8, Sult2b1, Sult4a1, Sult5a1, Sult6b1, Sumf1, Sumf2, Sumo1, Sumo2, Sumo3, Sun1, Sun2,
Suox, Supt16, Supt20, Supt3, Supt4a, Supt5, Supt6, Supt7l, Supv3l1, Surf1, Surf2, Surf4, Surf6, Susd1, Susd2, Susd3, Susd4, Susd6, Suv39h1, Suv39h2, Suz12, Sva, Sval2, Svbp, Svep1,
Svil, Svip, Svop, Svopl, Svs3a, Swap70, Swi5, Swsap1, Swt1, Syap1, Sybu, Syce2, Sycp2l, Syde1, Syde2, Syf2, Syk, Sympk, Syn1, Syn2, Syn3, Syna, Syncrip, Syne2, Syne3,
Syne4, Syngap1, Syngr1, Syngr2, Syngr3, Syngr4, Synj1, Synj2, Synj2bp, Synm, Synpo, Synpo2, Synpo2l, Synrg, Syp, Sypl1, Sys1, Syt11, Syt12, Syt13, Syt14, Syt17, Syt2, Syt3, Syt7,
Syt8, Syt9, Sytl1, Sytl4, Syvn1, Szrd1, Szt2, Tab1, Tab2, Tab3, Tac1, Tac2, Tac4, Tacc1, Tacc2, Tacc3, Taco1, Tacstd2, Tada1, Tada2a, Tada2b, Tada3, Taf1, Taf10, Taf11,
Taf12, Taf13, Taf15, Taf1a, Taf1b, Taf1c, Taf1d, Taf3, Taf4, Taf4b, Taf5, Taf5l, Taf6, Taf6l, Taf7, Taf7l, Taf8, Taf9, Taf9b, Tafa1, Tafa2, Tafa3, Tagap, Tagap1, Tagln,
Tagln2, Tal1, Taldo1, Tamalin, Tamm41, Tanc1, Tanc2, Tango2, Tango6, Tank, Taok1, Taok2, Taok3, Tap1, Tap2, Tapbp, Tapbpl, Tapt1, Tarbp1, Tarbp2, Tardbp, Tars1, Tars2, Tars3, Tas1r1,
Tas1r3, Tas2r109, Tas2r122, Tas2r13, Tas2r137, Tas2r143, Tas2r41, Tasor, Tasor2, Tasp1, Tat, Tatdn1, Tatdn2, Tatdn3, Tax1bp1, Tax1bp3, Taz, Tbata, Tbc1d1, Tbc1d10a, Tbc1d10b, Tbc1d10c, Tbc1d12, Tbc1d13, Tbc1d14,
Tbc1d15, Tbc1d16, Tbc1d17, Tbc1d19, Tbc1d2, Tbc1d20, Tbc1d22a, Tbc1d22b, Tbc1d23, Tbc1d24, Tbc1d25, Tbc1d2b, Tbc1d31, Tbc1d32, Tbc1d4, Tbc1d5, Tbc1d7, Tbc1d8, Tbc1d8b, Tbc1d9, Tbc1d9b, Tbca, Tbcb, Tbcc, Tbccd1,
Tbcd, Tbce, Tbcel, Tbck, Tbk1, Tbkbp1, Tbl1x, Tbl1xr1, Tbl2, Tbl3, Tbp, Tbpl1, Tbpl2, Tbrg1, Tbrg4, Tbx15, Tbx19, Tbx2, Tbx21, Tbx22, Tbx3, Tbx4, Tbx6, Tbxa2r, Tbxas1,
Tc2n, Tcaf1, Tcaf2, Tcaim, Tcam1, Tcap, Tcea1, Tcea2, Tcea3, Tceal8, Tceal9, Tceanc, Tceanc2, Tcerg1, Tcf12, Tcf15, Tcf19, Tcf24, Tcf25, Tcf3, Tcf4, Tcf7, Tcf7l2, Tcfl5, Tchp,
Tcim, Tcirg1, Tcn2, Tcof1, Tcp1, Tcp11, Tcp11l1, Tcp11l2, Tcta, Tcte2, Tctn1, Tctn3, Tdg, Tdp1, Tdp2, Tdrd3, Tdrd5, Tdrd7, Tdrd9, Tdrkh, Tdrp, Tead2, Tead3, Tec, Tecpr1,
Tecpr2, Tecr, Tecta, Tedc1, Tedc2, Teddm2, Tef, Tefm, Tekt5, Telo2, Ten1, Tenm4, Tent2, Tent4a, Tent4b, Tent5a, Tent5b, Tent5c, Tent5d, Tep1, Tepsin, Terb1, Terf1, Terf2, Terf2ip,
Tert, Tes, Tesc, Tesk1, Tesk2, Tesmin, Tespa1, Tet1, Tet2, Tet3, Tex10, Tex12, Tex14, Tex15, Tex16, Tex19.1, Tex2, Tex22, Tex261, Tex264, Tex30, Tex38, Tex48, Tex52, Tex9,
Tfam, Tfap2b, Tfap2c, Tfap2d, Tfap4, Tfb1m, Tfb2m, Tfcp2, Tfcp2l1, Tfdp1, Tfdp2, Tfe3, Tfeb, Tfec, Tff1, Tff2, Tfg, Tfip11, Tfpt, Tfr2, Tfrc, Tg, Tgds, Tgfa, Tgfb1,
Tgfb1i1, Tgfb2, Tgfb3, Tgfbr1, Tgfbr2, Tgfbr3, Tgfbr3l, Tgfbrap1, Tgif1, Tgif2, Tgm1, Tgm2, Tgm5, Tgoln1, Tgs1, Tgtp1, Tgtp2, Th, Tha1, Thada, Thap1, Thap11, Thap12, Thap2, Thap3,
Thap4, Thap7, Thbd, Thbs1, Thbs2, Thbs3, Thbs4, Them4, Them5, Them6, Themis, Themis2, Themis3, Thg1l, Thnsl1, Thnsl2, Thoc1, Thoc2, Thoc2l, Thoc3, Thoc6, Thoc7, Thop1, Thpo, Thra,
Thrap3, Thrb, Thrsp, Thsd1, Thsd4, Thsd7a, Thtpa, Thumpd1, Thumpd2, Thumpd3, Thy1, Thyn1, Tia1, Tial1, Tiam1, Tiam2, Ticam1, Ticam2, Ticrr, Tie1, Tifa, Tigar, Tigd2, Tigd3, Tigd5,
Tigit, Timcc, Timd2, Timd5, Timeless, Timm10, Timm10b, Timm13, Timm17a, Timm17b, Timm21, Timm22, Timm23, Timm29, Timm44, Timm50, Timm8a1, Timm8b, Timm9, Timmdc1, Timp1, Timp2, Timp3, Tinag, Tinagl1,
Tinf2, Tiparp, Tipin, Tiprl, Tirap, Tjap1, Tjp1, Tjp2, Tjp3, Tk1, Tk2, Tkfc, Tkt, Tlcd1, Tlcd2, Tlcd3a, Tlcd3b, Tlcd4, Tlcd5, Tle1, Tle2, Tle3, Tle4, Tle5, Tle6,
Tlk1, Tlk2, Tll2, Tln1, Tlnrd1, Tlr1, Tlr11, Tlr12, Tlr2, Tlr3, Tlr4, Tlr5, Tlr6, Tlr9, Tlx2, Tlx3, Tm2d1, Tm2d2, Tm2d3, Tm4sf1, Tm4sf19, Tm4sf4, Tm4sf5, Tm6sf1, Tm6sf2,
Tm7sf2, Tm7sf3, Tm9sf1, Tm9sf2, Tm9sf3, Tm9sf4, Tma16, Tma7, Tmbim1, Tmbim4, Tmbim6, Tmc1, Tmc3, Tmc4, Tmc5, Tmc6, Tmc8, Tmcc1, Tmcc2, Tmcc3, Tmco1, Tmco2, Tmco4, Tmco6, Tmed1,
Tmed10, Tmed2, Tmed3, Tmed4, Tmed5, Tmed7, Tmed8, Tmed9, Tmeff1, Tmeff2, Tmem100, Tmem101, Tmem102, Tmem106a, Tmem106b, Tmem106c, Tmem107, Tmem108, Tmem109, Tmem11, Tmem115, Tmem116, Tmem119, Tmem120a, Tmem120b,
Tmem123, Tmem125, Tmem126a, Tmem126b, Tmem127, Tmem128, Tmem129, Tmem131, Tmem131l, Tmem132a, Tmem132c, Tmem135, Tmem138, Tmem139, Tmem140, Tmem141, Tmem143, Tmem144, Tmem147, Tmem14a, Tmem14c, Tmem150a, Tmem150b, Tmem151a, Tmem151b,
Tmem154, Tmem156, Tmem158, Tmem160, Tmem161a, Tmem161b, Tmem163, Tmem164, Tmem165, Tmem167, Tmem167b, Tmem168, Tmem169, Tmem170, Tmem170b, Tmem171, Tmem175, Tmem176a, Tmem176b, Tmem177, Tmem179b, Tmem18, Tmem181a, Tmem183a, Tmem184a,
Tmem184b, Tmem184c, Tmem185a, Tmem185b, Tmem186, Tmem19, Tmem191, Tmem192, Tmem198, Tmem198b, Tmem201, Tmem203, Tmem204, Tmem205, Tmem208, Tmem209, Tmem210, Tmem214, Tmem216, Tmem217, Tmem218, Tmem219, Tmem220, Tmem221, Tmem222,
Tmem223, Tmem229a, Tmem229b, Tmem230, Tmem231, Tmem232, Tmem234, Tmem235, Tmem237, Tmem238, Tmem240, Tmem242, Tmem243, Tmem245, Tmem248, Tmem25, Tmem252, Tmem253, Tmem256, Tmem258, Tmem259, Tmem260, Tmem263, Tmem265, Tmem266,
Tmem267, Tmem268, Tmem270, Tmem273, Tmem275, Tmem278, Tmem33, Tmem35a, Tmem35b, Tmem38a, Tmem38b, Tmem39a, Tmem39b, Tmem40, Tmem41a, Tmem41b, Tmem42, Tmem43, Tmem44, Tmem45a, Tmem50a, Tmem50b, Tmem51, Tmem52, Tmem53,
Tmem54, Tmem59, Tmem60, Tmem62, Tmem63a, Tmem63b, Tmem64, Tmem65, Tmem67, Tmem68, Tmem69, Tmem70, Tmem71, Tmem79, Tmem80, Tmem82, Tmem86a, Tmem86b, Tmem87a, Tmem87b, Tmem89, Tmem8b, Tmem9, Tmem91, Tmem94,
Tmem95, Tmem97, Tmem98, Tmem9b, Tmf1, Tmie, Tmigd1, Tmigd3, Tmod1, Tmod2, Tmod3, Tmod4, Tmpo, Tmppe, Tmprss13, Tmprss2, Tmprss3, Tmprss4, Tmprss6, Tmprss7, Tmsb10, Tmsb15b1, Tmsb15l, Tmsb4x, Tmt1a,
Tmt1b, Tmtc1, Tmtc2, Tmtc3, Tmtc4, Tmub1, Tmub2, Tmx1, Tmx2, Tmx3, Tmx4, Tnc, Tnf, Tnfaip1, Tnfaip2, Tnfaip3, Tnfaip6, Tnfaip8, Tnfaip8l1, Tnfaip8l2, Tnfaip8l3, Tnfrsf10b, Tnfrsf11a, Tnfrsf11b, Tnfrsf12a,
Tnfrsf13b, Tnfrsf13c, Tnfrsf14, Tnfrsf18, Tnfrsf19, Tnfrsf1a, Tnfrsf1b, Tnfrsf21, Tnfrsf22, Tnfrsf23, Tnfrsf25, Tnfrsf26, Tnfrsf4, Tnfrsf8, Tnfrsf9, Tnfsf10, Tnfsf11, Tnfsf12, Tnfsf13, Tnfsf13b, Tnfsf14, Tnfsf18, Tnfsf4, Tnfsf8, Tnfsf9,
Tnfsfm13, Tnik, Tnip1, Tnip2, Tnip3, Tnk1, Tnk2, Tnks, Tnks2, Tnn, Tnnc1, Tnnc2, Tnni1, Tnni2, Tnni3, Tnnt1, Tnnt3, Tnp2, Tnpo1, Tnpo2, Tnpo3, Tnr, Tnrc18, Tnrc6a, Tnrc6b,
Tnrc6c, Tns1, Tns2, Tns3, Tns4, Tob1, Tob2, Toe1, Togaram1, Togaram2, Tollip, Tom1, Tom1l1, Tom1l2, Tomm20, Tomm22, Tomm34, Tomm40, Tomm40l, Tomm5, Tomm6, Tomm7, Tomm70a, Tomt, Top1,
Top1mt, Top2a, Top2b, Top3a, Top3b, Top6bl, Topbp1, Topors, Tor1a, Tor1aip1, Tor1aip2, Tor1b, Tor2a, Tor3a, Tor4a, Tox, Tox2, Tox4, Tpbg, Tpcn1, Tpcn2, Tpd52, Tpd52l1, Tpd52l2, Tpgs1,
Tpgs2, Tph1, Tph2, Tpi1, Tpk1, Tpm1, Tpm2, Tpm3, Tpm4, Tpmt, Tpo, Tpp1, Tpp2, Tppp, Tppp2, Tppp3, Tpr, Tpra1, Tprg1l, Tprkb, Tprn, Tpst1, Tpst2, Tpt1, Tpx2,
Tra2a, Tra2b, Trabd, Trabd2b, Trac, Tradd, Traf1, Traf2, Traf3, Traf3ip2, Traf3ip3, Traf4, Traf5, Traf6, Traf7, Trafd1, Traip, Traj18, Traj19, Traj20, Traj21, Traj27, Traj29, Traj3, Traj30,
Traj32, Traj33, Traj37, Traj39, Traj4, Traj41, Traj44, Traj45, Traj46, Traj47, Traj48, Traj49, Traj5, Traj50, Traj59, Traj6, Traj9, Trak1, Trak2, Tram1, Tram2, Trank1, Trap1, Trappc1, Trappc10,
Trappc11, Trappc12, Trappc13, Trappc14, Trappc2, Trappc2b, Trappc2l, Trappc3, Trappc3l, Trappc4, Trappc5, Trappc6a, Trappc6b, Trappc8, Trappc9, Trat1, Trav10n, Trav13-2, Trav14-1, Trav14-2, Trav15-1-dv6-1, Trav16, Trav16d-dv11, Trav16n, Trav17,
Trav23, Trav5-1, Trav6-4, Trav6-7-dv9, Trav6n-6, Trav7-1, Trbc1, Trbj1-1, Trbj1-2, Trbj1-6, Trbj1-7, Trbj2-1, Trbj2-2, Trbj2-3, Trbj2-4, Trbj2-5, Trbj2-7, Trbv1, Trbv12-1, Trbv12-2, Trbv13-1, Trbv13-3, Trbv14, Trbv15, Trbv16,
Trbv19, Trbv2, Trbv20, Trbv21, Trbv23, Trbv3, Trbv31, Trbv5, Trdj2, Trdmt1, Trdv4, Trdv5, Treh, Trem1, Trem3, Treml2, Treml4, Trex1, Trex2, Trf, Trgc1, Trgc4, Trgj2, Trgj3, Trgj4,
Trgv2, Trgv4, Trgv6, Trgv7, Trhr, Triap1, Trib1, Trib2, Trib3, Trim10, Trim11, Trim12a, Trim12c, Trim13, Trim14, Trim15, Trim16, Trim17, Trim2, Trim21, Trim23, Trim24, Trim25, Trim26, Trim27,
Trim28, Trim3, Trim30a, Trim30b, Trim30d, Trim31, Trim32, Trim34a, Trim34b, Trim35, Trim36, Trim37, Trim39, Trim41, Trim44, Trim45, Trim46, Trim47, Trim52, Trim55, Trim56, Trim58, Trim59, Trim6, Trim60,
Trim62, Trim63, Trim65, Trim67, Trim68, Trim69, Trim7, Trim71, Trim72, Trim8, Trim80, Trim9, Triml1, Trio, Triobp, Trip10, Trip11, Trip12, Trip13, Trip4, Trip6, Triqk, Trir, Trit1, Trmo,
Trmt1, Trmt10a, Trmt10b, Trmt10c, Trmt11, Trmt112, Trmt13, Trmt1l, Trmt2a, Trmt2b, Trmt44, Trmt5, Trmt6, Trmt61a, Trmt9b, Trmu, Trnau1ap, Trnp1, Trnt1, Tro, Troap, Trp53, Trp53bp1, Trp53bp2, Trp53i11,
Trp53i13, Trp53inp1, Trp53inp2, Trp53rka, Trp53rkb, Trp73, Trpc3, Trpc4ap, Trpc5os, Trpm1, Trpm2, Trpm4, Trpm5, Trpm6, Trpm7, Trpm8, Trps1, Trpt1, Trpv1, Trpv2, Trpv3, Trpv4, Trrap, Trub1, Trub2,
Try5, Tsacc, Tsc1, Tsc2, Tsc22d1, Tsc22d2, Tsc22d3, Tsc22d4, Tsen15, Tsen2, Tsen34, Tsen54, Tsfm, Tsg101, Tsga10, Tsga13, Tshb, Tshr, Tshz1, Tshz2, Tshz3, Tsks, Tsku, Tsn, Tsnax,
Tsnaxip1, Tspan1, Tspan12, Tspan13, Tspan14, Tspan15, Tspan17, Tspan18, Tspan2, Tspan3, Tspan31, Tspan32, Tspan33, Tspan4, Tspan5, Tspan6, Tspan7, Tspan8, Tspan9, Tspear, Tspo, Tspo2, Tspoap1, Tspyl1, Tspyl2,
Tspyl3, Tspyl4, Tspyl5, Tsr1, Tsr2, Tsr3, Tssc4, Tssk1b, Tssk2, Tssk6, Tst, Tstd1, Tstd2, Tstd3, Ttbk2, Ttc1, Ttc12, Ttc13, Ttc14, Ttc16, Ttc17, Ttc19, Ttc21a, Ttc21b, Ttc22,
Ttc23, Ttc24, Ttc27, Ttc28, Ttc29, Ttc3, Ttc32, Ttc33, Ttc34, Ttc38, Ttc39a, Ttc39b, Ttc39c, Ttc39d, Ttc4, Ttc41, Ttc5, Ttc6, Ttc7, Ttc7b, Ttc8, Ttc9b, Ttc9c, Ttf1, Ttf2,
Tti1, Tti2, Ttk, Ttl, Ttll1, Ttll10, Ttll11, Ttll12, Ttll13, Ttll4, Ttll5, Ttll7, Ttll8, Ttll9, Ttn, Ttpa, Ttpal, Ttr, Ttyh1, Ttyh2, Ttyh3, Tuba1a, Tuba1b, Tuba1c, Tuba3a,
Tuba4a, Tuba8, Tubal3, Tubb2a, Tubb2b, Tubb4b, Tubb5, Tubb6, Tubd1, Tube1, Tubg1, Tubg2, Tubgcp2, Tubgcp3, Tubgcp4, Tubgcp5, Tubgcp6, Tufm, Tuft1, Tulp1, Tulp2, Tulp3, Tulp4, Tusc1, Tusc2,
Tusc3, Tut1, Tut4, Tut7, Tvp23b, Twf1, Twf2, Twnk, Twsg1, Txk, Txlna, Txlnb, Txlng, Txn1, Txn2, Txndc11, Txndc12, Txndc15, Txndc16, Txndc17, Txndc5, Txndc8, Txndc9, Txnip, Txnl1,
Txnl4a, Txnl4b, Txnrd1, Txnrd2, Txnrd3, Tymp, Tyms, Tyro3, Tyrobp, Tysnd1, Tyw1, Tyw2, Tyw3, Tyw5, Tzmp1, U2af1, U2af1l4, U2af2, U2surp, Uaca, Uap1, Uap1l1, Uba1, Uba2, Uba3,
Uba5, Uba52, Uba6, Uba7, Ubac1, Ubac2, Ubald1, Ubald2, Ubap1, Ubap2, Ubap2l, Ubash3a, Ubash3b, Ubb, Ubc, Ubd, Ube2a, Ube2b, Ube2c, Ube2d1, Ube2d2a, Ube2d3, Ube2e1, Ube2e2, Ube2e3,
Ube2f, Ube2g1, Ube2g2, Ube2h, Ube2i, Ube2j1, Ube2j2, Ube2k, Ube2l3, Ube2l6, Ube2m, Ube2n, Ube2o, Ube2q1, Ube2q2, Ube2ql1, Ube2r2, Ube2s, Ube2t, Ube2u, Ube2v1, Ube2v2, Ube2w, Ube2z, Ube3a,
Ube3b, Ube3c, Ube3d, Ube4a, Ube4b, Ubfd1, Ubiad1, Ubl3, Ubl4a, Ubl5, Ubl7, Ublcp1, Ubn1, Ubn2, Ubox5, Ubp1, Ubqln1, Ubqln2, Ubqln4, Ubqlnl, Ubr1, Ubr2, Ubr3, Ubr4, Ubr5,
Ubr7, Ubtd1, Ubtd2, Ubxn1, Ubxn10, Ubxn11, Ubxn2a, Ubxn2b, Ubxn4, Ubxn6, Ubxn7, Ubxn8, Uchl1, Uchl3, Uchl5, Uck1, Uck2, Uckl1, Ucn2, Ucp2, Ucp3, Uevld, Ufc1, Ufd1, Ufl1,
Ufm1, Ufsp1, Ufsp2, Ugcg, Ugdh, Uggt1, Uggt2, Ugp2, Ugt1a1, Ugt1a5, Ugt1a6a, Ugt1a6b, Ugt2b1, Ugt2b34, Ugt2b35, Ugt2b36, Ugt2b37, Ugt2b5, Ugt3a1, Ugt3a2, Uhmk1, Uhrf1, Uhrf2, Uimc1, Ulbp1,
Ulk1, Ulk2, Ulk3, Ulk4, Umad1, Umps, Unc119, Unc119b, Unc13a, Unc13b, Unc13c, Unc13d, Unc45a, Unc50, Unc5b, Unc5cl, Unc5d, Unc80, Unc93b1, Ung, Unk, Unkl, Uox, Upb1, Upf1,
Upf2, Upf3a, Upf3b, Upk1a, Upk2, Upk3bl, Upp1, Upp2, Uprt, Uqcc1, Uqcc2, Uqcc3, Uqcc4, Uqcc5, Uqcc6, Uqcr10, Uqcr11, Uqcrb, Uqcrc1, Uqcrc2, Uqcrfs1, Uqcrh, Uqcrq, Urad, Urah,
Urb1, Urb2, Urgcp, Uri1, Urm1, Uroc1, Urod, Uros, Usb1, Use1, Usf1, Usf2, Usf3, Ush1c, Ush1g, Ushbp1, Uso1, Usp1, Usp10, Usp11, Usp12, Usp14, Usp15, Usp16, Usp17la,
Usp17ld, Usp18, Usp19, Usp2, Usp20, Usp21, Usp22, Usp24, Usp25, Usp27x, Usp28, Usp29, Usp3, Usp30, Usp31, Usp32, Usp33, Usp34, Usp35, Usp36, Usp37, Usp38, Usp39, Usp4, Usp40,
Usp42, Usp43, Usp45, Usp46, Usp47, Usp48, Usp49, Usp5, Usp50, Usp53, Usp54, Usp6nl, Usp8, Usp9x, Uspl1, Ust, Utf1, Utp11, Utp14a, Utp14b, Utp15, Utp18, Utp20, Utp23, Utp25,
Utp3, Utp4, Utp6, Uts2r, Uvrag, Uvssa, Uxs1, Uxt, Vac14, Vamp1, Vamp2, Vamp3, Vamp4, Vamp5, Vamp8, Vangl1, Vangl2, Vapa, Vapb, Vars1, Vars2, Vash1, Vash2, Vasn, Vasp,
Vat1, Vat1l, Vav1, Vav2, Vav3, Vax1, Vbp1, Vcam1, Vcan, Vcf1, Vcf2, Vcl, Vcp, Vcpip1, Vcpkmt, Vdac1, Vdac2, Vdac3, Vdr, Vegfa, Vegfb, Vegfd, Vezf1, Vezt, Vgf,
Vgll3, Vgll4, Vhl, Vill, Vim, Vipas39, Vipr1, Vipr2, Virma, Vit, Vkorc1, Vkorc1l1, Vma12, Vma21, Vma22, Vmac, Vmn1r199, Vmn1r214, Vmn1r25, Vmn1r4, Vmn1r40, Vmn1r46, Vmn1r74, Vmn1r75, Vmn1r84,
Vmn2r102, Vmn2r124, Vmn2r16, Vmn2r30, Vmn2r4, Vmn2r60, Vmn2r63, Vmn2r69, Vmn2r7, Vmn2r76, Vmn2r8, Vmn2r84, Vmn2r86, Vmp1, Vnn3, Vopp1, Vpreb1a, Vpreb1b, Vpreb3, Vps11, Vps13a, Vps13b, Vps13c, Vps13d, Vps16,
Vps18, Vps25, Vps26a, Vps26b, Vps26c, Vps28, Vps29, Vps33a, Vps33b, Vps35, Vps35l, Vps36, Vps37a, Vps37b, Vps37c, Vps37d, Vps39, Vps41, Vps45, Vps4a, Vps4b, Vps50, Vps51, Vps52, Vps53,
Vps54, Vps72, Vps8, Vps9d1, Vrk1, Vrk2, Vrk3, Vsig10, Vsig10l, Vsig8, Vsir, Vstm2a, Vstm5, Vta1, Vtcn1, Vti1a, Vti1b, Vtn, Vwa1, Vwa2, Vwa3b, Vwa5a, Vwa7, Vwa8, Vwc2,
Vwc2l, Vwce, Vwf, Wac, Wap, Wapl, Wars1, Wars2, Was, Wasf1, Wasf2, Washc1, Washc2, Washc3, Washc4, Washc5, Wasl, Wbp1, Wbp11, Wbp1l, Wbp2, Wbp4, Wdcp, Wdfy1, Wdfy2,
Wdfy3, Wdfy4, Wdhd1, Wdpcp, Wdr1, Wdr11, Wdr12, Wdr13, Wdr18, Wdr19, Wdr24, Wdr25, Wdr26, Wdr3, Wdr31, Wdr33, Wdr35, Wdr36, Wdr37, Wdr38, Wdr4, Wdr41, Wdr43, Wdr44, Wdr45,
Wdr45b, Wdr46, Wdr47, Wdr48, Wdr5, Wdr53, Wdr54, Wdr55, Wdr59, Wdr5b, Wdr6, Wdr62, Wdr7, Wdr70, Wdr72, Wdr73, Wdr74, Wdr75, Wdr76, Wdr77, Wdr81, Wdr82, Wdr83, Wdr83os, Wdr86,
Wdr89, Wdr90, Wdr91, Wdr93, Wdr95, Wdsub1, Wdtc1, Wee1, Wee2, Wfdc10, Wfdc11, Wfdc12, Wfdc15a, Wfdc15b, Wfdc17, Wfdc18, Wfdc2, Wfdc3, Wfdc5, Wfdc8, Wfikkn1, Wfikkn2, Wfs1, Whamm, Whr1,
Whrn, Wif1, Wipf1, Wipf2, Wipf3, Wipi1, Wipi2, Wiz, Wls, Wnk1, Wnk2, Wnk4, Wnt1, Wnt10b, Wnt11, Wnt16, Wnt5a, Wnt5b, Wnt7a, Wnt7b, Wnt8a, Wnt9a, Wnt9b, Wrap53, Wrap73,
Wrn, Wrnip1, Wsb1, Wsb2, Wscd1, Wtap, Wtip, Wwc1, Wwc2, Wwox, Wwp1, Wwp2, Wwtr1, Xab2, Xaf1, Xbp1, Xcl1, Xdh, Xiap, Xirp1, Xk, Xkr5, Xkr6, Xkr8, Xkr9,
Xkrx, Xlr3a, Xndc1, Xntrpc, Xpa, Xpc, Xpnpep1, Xpnpep2, Xpnpep3, Xpo1, Xpo4, Xpo5, Xpo6, Xpo7, Xpot, Xpr1, Xrcc1, Xrcc2, Xrcc3, Xrcc4, Xrcc5, Xrcc6, Xrn1, Xrn2, Xrra1,
Xtbd1, Xxylt1, Xylt1, Xylt2, Yae1d1, Yaf2, Yap1, Yars1, Yars2, Ybey, Ybx1, Ybx2, Ybx3, Ydjc, Yeats2, Yeats4, Yes1, Yif1a, Yif1b, Yipf1, Yipf2, Yipf3, Yipf4, Yipf5, Yipf6,
Yipf7, Yjefn3, Yju2, Yju2b, Ykt6, Ylpm1, Yme1l1, Yod1, Ypel1, Ypel2, Ypel3, Ypel4, Ypel5, Yrdc, Ythdc1, Ythdf1, Ythdf2, Ythdf3, Ywhab, Ywhae, Ywhag, Ywhah, Ywhaq, Ywhaz, Yy1,
Yy2, Zan, Zap70, Zbed3, Zbed4, Zbed6, Zbp1, Zbtb1, Zbtb10, Zbtb11, Zbtb12, Zbtb14, Zbtb16, Zbtb17, Zbtb18, Zbtb2, Zbtb20, Zbtb21, Zbtb22, Zbtb24, Zbtb25, Zbtb26, Zbtb3, Zbtb32, Zbtb33,
Zbtb34, Zbtb35, Zbtb37, Zbtb38, Zbtb39, Zbtb4, Zbtb40, Zbtb41, Zbtb42, Zbtb43, Zbtb44, Zbtb45, Zbtb48, Zbtb49, Zbtb5, Zbtb6, Zbtb7a, Zbtb7b, Zbtb7c, Zbtb8a, Zbtb8b, Zbtb8os, Zbtb9, Zc2hc1a, Zc2hc1c,
Zc3h10, Zc3h11a, Zc3h12a, Zc3h12b, Zc3h12c, Zc3h12d, Zc3h13, Zc3h14, Zc3h15, Zc3h18, Zc3h3, Zc3h4, Zc3h6, Zc3h7a, Zc3h7b, Zc3h8, Zc3hav1, Zc3hav1l, Zc3hc1, Zc4h2, Zcchc10, Zcchc14, Zcchc17, Zcchc18, Zcchc2,
Zcchc24, Zcchc3, Zcchc4, Zcchc7, Zcchc8, Zcchc9, Zcrb1, Zcwpw1, Zdbf2, Zdhhc12, Zdhhc13, Zdhhc14, Zdhhc15, Zdhhc16, Zdhhc17, Zdhhc18, Zdhhc20, Zdhhc21, Zdhhc24, Zdhhc3, Zdhhc4, Zdhhc5, Zdhhc6, Zdhhc7, Zdhhc8,
Zdhhc9, Zeb1, Zeb2, Zer1, Zfand1, Zfand2a, Zfand2b, Zfand3, Zfand4, Zfand5, Zfand6, Zfas1, Zfat, Zfc3h1, Zfhx2, Zfhx3, Zfhx4, Zfp1, Zfp1003, Zfp1004, Zfp1006, Zfp1007, Zfp1008, Zfp101, Zfp106,
Zfp109, Zfp11, Zfp110, Zfp111, Zfp112, Zfp113, Zfp114, Zfp119a, Zfp119b, Zfp12, Zfp120, Zfp128, Zfp13, Zfp141, Zfp142, Zfp143, Zfp146, Zfp148, Zfp157, Zfp160, Zfp169, Zfp174, Zfp180, Zfp182, Zfp184,
Zfp185, Zfp189, Zfp2, Zfp202, Zfp207, Zfp212, Zfp213, Zfp217, Zfp219, Zfp229, Zfp235, Zfp236, Zfp239, Zfp24, Zfp248, Zfp251, Zfp26, Zfp260, Zfp263, Zfp266, Zfp267, Zfp268, Zfp27, Zfp273, Zfp275,
Zfp276, Zfp277, Zfp28, Zfp280b, Zfp280c, Zfp280d, Zfp281, Zfp282, Zfp286, Zfp287, Zfp292, Zfp296, Zfp3, Zfp30, Zfp300, Zfp316, Zfp318, Zfp319, Zfp322a, Zfp324, Zfp326, Zfp329, Zfp334, Zfp335, Zfp341,
Zfp346, Zfp35, Zfp354a, Zfp354b, Zfp354c, Zfp36, Zfp362, Zfp365, Zfp366, Zfp367, Zfp369, Zfp36l1, Zfp36l2, Zfp37, Zfp382, Zfp383, Zfp384, Zfp385a, Zfp385b, Zfp385c, Zfp386, Zfp39, Zfp395, Zfp397, Zfp398,
Zfp40, Zfp407, Zfp408, Zfp41, Zfp410, Zfp414, Zfp418, Zfp420, Zfp422, Zfp423, Zfp426, Zfp428, Zfp429, Zfp438, Zfp442, Zfp444, Zfp445, Zfp446, Zfp449, Zfp451, Zfp454, Zfp455, Zfp456, Zfp457, Zfp458,
Zfp459, Zfp46, Zfp462, Zfp467, Zfp472, Zfp473, Zfp488, Zfp493, Zfp503, Zfp507, Zfp51, Zfp511, Zfp512, Zfp512b, Zfp513, Zfp516, Zfp518a, Zfp521, Zfp523, Zfp524, Zfp526, Zfp53, Zfp532, Zfp54, Zfp551,
Zfp553, Zfp558, Zfp560, Zfp563, Zfp566, Zfp568, Zfp57, Zfp574, Zfp575, Zfp579, Zfp58, Zfp580, Zfp583, Zfp592, Zfp593, Zfp595, Zfp597, Zfp598, Zfp599, Zfp60, Zfp605, Zfp606, Zfp607b, Zfp608, Zfp609,
Zfp61, Zfp612, Zfp617, Zfp619, Zfp62, Zfp622, Zfp623, Zfp628, Zfp629, Zfp637, Zfp638, Zfp639, Zfp64, Zfp641, Zfp644, Zfp646, Zfp65, Zfp652, Zfp653, Zfp655, Zfp658, Zfp661, Zfp663, Zfp664, Zfp667,
Zfp668, Zfp672, Zfp677, Zfp68, Zfp687, Zfp688, Zfp689, Zfp69, Zfp691, Zfp692, Zfp696, Zfp697, Zfp7, Zfp703, Zfp704, Zfp706, Zfp707, Zfp708, Zfp709, Zfp710, Zfp712, Zfp715, Zfp719, Zfp729a, Zfp729b,
Zfp738, Zfp74, Zfp740, Zfp746, Zfp747, Zfp747l1, Zfp748, Zfp750, Zfp758, Zfp759, Zfp760, Zfp763, Zfp764, Zfp764l1, Zfp768, Zfp770, Zfp771, Zfp772, Zfp773, Zfp777, Zfp78, Zfp784, Zfp786, Zfp787, Zfp788,
Zfp790, Zfp791, Zfp799, Zfp800, Zfp808, Zfp809, Zfp81, Zfp810, Zfp811, Zfp819, Zfp82, Zfp820, Zfp821, Zfp825, Zfp827, Zfp830, Zfp831, Zfp839, Zfp84, Zfp846, Zfp85, Zfp850, Zfp865, Zfp866, Zfp867,
Zfp868, Zfp87, Zfp871, Zfp872, Zfp874a, Zfp874b, Zfp879, Zfp882, Zfp9, Zfp90, Zfp91, Zfp93, Zfp932, Zfp933, Zfp935, Zfp937, Zfp938, Zfp94, Zfp940, Zfp941, Zfp942, Zfp943, Zfp944, Zfp945, Zfp946,
Zfp947, Zfp948, Zfp949, Zfp950, Zfp951, Zfp952, Zfp953, Zfp954, Zfp956, Zfp958, Zfp959, Zfp960, Zfp961, Zfp963, Zfp971, Zfp974, Zfp975, Zfp976, Zfp981, Zfp982, Zfp983, Zfp984, Zfp988, Zfp994, Zfp995,
Zfpl1, Zfpm1, Zfr, Zfr2, Zfx, Zfyve1, Zfyve16, Zfyve19, Zfyve21, Zfyve26, Zfyve27, Zfyve28, Zfyve9, Zgpat, Zgrf1, Zhx1, Zhx2, Zhx3, Zic1, Zic3, Zic5, Zik1, Zim1, Zkscan1, Zkscan14,
Zkscan16, Zkscan17, Zkscan3, Zkscan4, Zkscan5, Zkscan6, Zkscan7, Zkscan8, Zmat1, Zmat2, Zmat3, Zmat5, Zmiz1, Zmiz2, Zmpste24, Zmym1, Zmym2, Zmym3, Zmym4, Zmym5, Zmym6, Zmynd10, Zmynd11, Zmynd12, Zmynd15,
Zmynd19, Zmynd8, Znfx1, Zng1, Znhit1, Znhit2, Znhit3, Znhit6, Znrd2, Znrf1, Znrf2, Znrf3, Zp1, Zpbp, Zpbp2, Zpld1, Zpld2, Zpr1, Zranb1, Zranb2, Zranb3, Zrsr2, Zrsr2-ps1, Zscan10, Zscan12,
Zscan2, Zscan20, Zscan21, Zscan22, Zscan25, Zscan26, Zscan29, Zswim1, Zswim2, Zswim3, Zswim4, Zswim5, Zswim6, Zswim7, Zswim8, Zswim9, Zup1, Zw10, Zwilch, Zwint, Zxdc, Zyg11b, Zyx, Zzef1, Zzz3
